Organism: Homo sapiens
Source: DSigDB
Evidence: approved drug, ChEMBL activity

Targets (2):
- MTOR (mechanistic target of rapamycin kinase): Potency 16481.6 nM
- DRD1 (dopamine receptor D1): Potency 10000.0 nM

Compound: propafenone
